GO term: attachment of spindle microtubules to kinetochore
Species: Saccharomyces cerevisiae S288C
Database: Gene Ontology annotations
Description: The process in which spindle microtubules become physically associated with the proteins making up the kinetochore complex.
Identifier: GO:0008608
Synonyms: attachment of spindle microtubules to chromosome; kinetochore-microtubule attachment; microtubule anchoring at kinetochore; spindle chromosome attachment; spindle kinetochore attachment
Parent terms: is a cell cycle process; part of metaphase chromosome alignment
Child terms with annotated genes: sister chromatid biorientation (25); attachment of mitotic spindle microtubules to kinetochore (19); attachment of meiotic spindle microtubules to kinetochore (9)
Aspect: biological process
Evidence codes: IBA biological aspect of ancestor; IDA direct assay; IEA electronic annotation; IMP mutant phenotype; IPI physical interaction; NAS non-traceable author statement

Genes annotated directly (27):
- AME1 (Ame1p): involved in, IDA PMID:14633972; IPI with MCM21 (has input MCM21) PMID:14633972; IPI with OKP1 (has input OKP1) PMID:14633972; IPI with CTF19 (has input CTF19) PMID:14633972; 2 more
- ASK1 (Ask1p): involved in, IEA
- CHL4 (Chl4p): involved in, NAS PMID:24446862
- CTF19 (Ctf19p): involved in, IDA PMID:10189365; IMP PMID:10189365; NAS PMID:14633972; NAS PMID:24446862
- CTF3 (Ctf3p): involved in, NAS PMID:24446862
- DAD1 (Dad1p): involved in, IDA PMID:17620411
- DAD2 (Dad2p): involved in, IDA PMID:17620411; IBA
- DAD3 (Dad3p): involved in, IDA PMID:17620411; IEA
- DAD4 (Dad4p): involved in, IDA PMID:17620411; IEA
- DAM1 (Dam1p): involved in, IDA PMID:17620411; IEA
- DSN1 (MIND complex subunit DSN1): involved in, NAS PMID:14565975
- DUO1 (Duo1p): involved in, IDA PMID:17620411
- HSK3 (Hsk3p): involved in, IDA PMID:17620411; IEA
- IML3 (Iml3p): involved in, NAS PMID:24446862
- IPL1 (aurora kinase): involved in, IMP PMID:10072382; IEA
- MCM16 (Mcm16p): involved in, NAS PMID:24446862
- MCM21 (Mcm21p): involved in, NAS PMID:14633972; NAS PMID:24446862
- MCM22 (Mcm22p): involved in, NAS PMID:24446862
- MTW1 (MIND complex subunit MTW1): involved in, NAS PMID:14565975; NAS PMID:24446862
- NKP1 (Nkp1p): involved in, NAS PMID:24446862
- NKP2 (Nkp2p): involved in, NAS PMID:24446862
- NNF1 (MIND complex subunit NNF1): involved in, NAS PMID:14565975
- NSL1 (MIND complex subunit NSL1): involved in, NAS PMID:14565975
- OKP1 (Okp1p): involved in, NAS PMID:14633972; IMP PMID:19597337; NAS PMID:24446862
- SPC19 (Spc19p): involved in, IDA PMID:17620411; IEA
- SPC34 (Spc34p): involved in, IDA PMID:17620411; IEA
- STU1 (Stu1p): involved in, IMP PMID:19952112

Complexes and other annotated entities (3):
- Central kinetochore CTF19 complex: involved in, NAS PMID:24446862
- COMA complex: involved in, NAS PMID:14633972
- Kinetochore MIS12 complex: involved in, NAS PMID:14565975

Further genes annotated to more specific terms (22):
- BIR1 (survivin)
- BUB1 (protein kinase BUB1)
- CDC28 (cyclin-dependent serine/threonine-protein kinase CDC28)
- CDC48 (AAA family ATPase CDC48)
- CSM1 (Csm1p)
- HRR25 (serine/threonine protein kinase HRR25)
- IRC15 (Irc15p)
- LRS4 (Lrs4p)
- MAD1 (coiled-coil domain-containing protein MAD1)
- MAM1 (Mam1p)
- MIF2 (Mif2p)
- MPS1 (serine/threonine/tyrosine protein kinase MPS1)
- NBL1 (borealin)
- NDC80 (kinetochore-associated Ndc80 complex subunit NDC80)
- NUF2 (kinetochore-associated Ndc80 complex subunit NUF2)
- RTS1 (protein phosphatase 2A regulatory subunit RTS1)
- SGO1 (Sgo1p)
- SHP1 (protein phosphatase regulator SHP1)
- SLI15 (Sli15p)
- SPC105 (kinetochore-microtubule binding complex subunit SPC105)
- SPC24 (kinetochore-associated Ndc80 complex subunit SPC24)
- STU2 (Stu2p)
